Organism: Homo sapiens
Source: ChEA3 tissue library, upper GI
Content: genes co-expressed with the factor in samples of this tissue

Co-expressed genes (300):
RP4-581O6.1 RP11-511H9.3 MTND2P8 RP5-890O15.3 AC010646.3 HACD1 RP1-199J3.5 AC093106.4 ANO2 IFITM10 ZNF831 CCNL1 SLC26A3 RAB38 RP11-395C17.1 UQCRC2P1 CFL1P7 RP11-317B7.2 KL AC126365.1 CASP5 CD177P1 RPL35AP32 MEIS3P1 POM121L8P
AC093698.1 DAQB-331I12.15 DGCR8 SLC25A5P3 GUCA2A CDC42P6 CTD-2287O16.1 EIF1P7 RP11-613H2.2 MRPL37P1 CYP4Z1 MAPK11 RP11-302F12.1 UBE2J2 HOXB8 EEF1A1P11 NPR1 RP11-529H20.3 PCDHGB1 RP11-6B6.3 SFMBT2 FAM197Y9 RP11-347H15.2 ARPC3P1 RP11-295K3.1
RP11-548K23.11 CMA1 RP13-582O9.6 FSCN2 PPP1R16B GFRAL WNT11 MTRNR2L4 CD209 ZNF213 RPL34P31 RP11-529A4.7 PPTC7 RP3-347M6.2 CIDEC RP11-212P7.1 RAC2 VIT AGAP7P HMG20B SNX31 EPAS1 PREB BRMS1L AC090498.1
COL4A4 RECQL4 ZNF728 DMBX1 SETD3 CFAP206 CASZ1 CYP3A7-CYP3A51P MTRNR2L3 CTC-425K20.1 PKP4 MTND4P12 ZHX3 MUTYH SNURF GNE MYO7A SLAMF8 WBP1 LOC102723475 AC009362.2 UTP3 RP11-134E15.2 NACC2 RAB31
FMO4 SEC14L5 STYXL2 OPN1SW LSM1P1 ADGRL4 RBMX ACP5 TESK1 MAOB EEF1A1P28 TIPIN AOX1 C4B ANGPTL1 RP11-701H24.9 RABGGTB FOXO3B BLTP3A DDHD2 CCAR1 GOLGA6L10 ACTN2 SMG1P4 FOXO4
MUS81 SNED1 FBXO31 RCAN2 ZNG1F MAP1LC3C MCM5 AOC4P ZNF75A CTC-454I21.3 KMT2D GPX1P1 CTD-2207O23.12 CTD-2026G22.1 NRXN3 SIAE HSD17B12 DDX39B BEST4 MRPS31P4 NOP53 ZNF20 EMCN CTC1 NOP56
CYP1A1 FIGNL1 SLC36A1 MAT1A CC2D1B C3orf70 KLHDC1 PKNOX2 CBX1 DTL CLIC4P1 PIAS3 DUSP15 AC009487.6 NUDT12 RTN4RL1 TMEM174 ZNF507 ADCY9 CD274 ANO7L1 RANBP1 RP11-175P19.2 LRRC10B RP1-228H13.1
RP11-175B9.2 TBC1D16 MAML2 HSPE1P25 TEK NPM1P52 WDR93 CBX7 PCDHGA2 TMEM190 PLEKHB1 KATNBL1P6 ARMC3 RP11-481N16.1 SELPLG CIB4 PRKACB AC026348.1 ZNF859P LDLRAD1 STOM AGBL2 CSKMT RSPH10B CADM4
NOP58 SMPX EPB41L4B BLTP3B RP11-21M7.2 PHB2 ASXL2 AC079250.1 CHPF2 PKD1 GIPC3 EXOC4 KCNAB1 FZD4 ATP6V0C GPSM2 RPSAP9 LRRIQ1 GNPTAB TRAK2 MS4A8 ADORA3 ANKRD66 TMEM219 PAK4
ZKSCAN1 RP11-162P23.2 TRAF1 DNAAF1 PTPRB ZBED5 SLCO2B1 MTND6P22 MTATP8P2 CD164L2 AADAC EIF4A2 PDCL3P4 RPL17P41 CFAP47 ADGB TMC5 SCARA5 ANO5 TPI1P1 DNAI1 RP11-408P14.1 AP3B2 DDX53 PLXND1
UBAP2 DNAH10 MTCO3P12 SLC9D1 LRRFIP1P1 MROH2B ADCY3 FCGR2C PDE4D SLC16A6P1 GLUD2 MSTO2P MTND2P28 DDI2 DNAH9 APOD DNAH7 AIFM3 ZBBX TRO TAGLN2P1 GCSAM RP11-887P2.3 ADD1 GALNT15
ETNK2 FASTK CIMAP1B PACSIN2 HES7 EP400 DOCK6 PZP FOXD4L5 EMILIN1 GNL3 BBS10 SCAND3 BMS1P8 ZNF517 LDB3 CCDC17 VWF TMEM232 LRRC71 RPL17 A4GALT AKT1S1 KLF9 RPL19P18

Transcription factor: ZBTB17 (zinc finger and BTB domain containing 17)
